# familial focal epilepsy with variable foci 2

Organism: Rattus norvegicus
Source: Alliance of Genome Resources disease annotations
Evidence codes: IEA electronic annotation

A familial focal epilepsy with variable foci that has material basis in heterozygous mutation in the NPRL2 gene on chromosome 3p21.

Associated genes (1):
- Nprl2 (NPR2-like, GATOR1 complex subunit): implicated via orthology, IEA based on NPRL2 (Hsa), Nprl2 (Dme)

Identifier: DOID:0081422
Synonyms: FFEVF2; NPRL2-RELATED CONDITION
Parent terms: is a familial focal epilepsy with variable foci
